# Acute myocardial infarction

Organism: Homo sapiens
Source: Enrichr library DisGeNET
Set type: genes associated with a disease
Resource: https://www.disgenet.org

Genes (246):
ANGPT1, NOX5, FSD1L, TREM1, LIPG, GSTM1, TNNI3, WDTC1, ATM, CTLA4, PIK3CB, CCL2, ADM, MIR208B, OR10A4, GDE1, MIR361, ADAM17, SDC4, DNASE1, PGF, SERPINA3, IL6, NPPB, OSM,
C4A, F10, GSTP1, HK2, TNFRSF11A, MIR34A, CTRL, CYP11B2, AKAP12, PPIA, VTN, IGF1, FSD1, MTHFR, EMD, CD34, KIF2A, AGT, CRP, GATA4, PTX3, P2RY1, FGB, MMP3, MIR19B1,
CASP3, POU2F3, MBL2, GLP1R, MIR134, KCNJ11, MEFV, HTR2A, CXCL12, MMP2, ITGAV, MMP9, TGFBR1, ITGAM, CD14, PLA2G1B, HPSE2, PRTN3, TLR2, ADRB1, ACE2, P2RX4, LPL, HDC, KLK2,
CYP2C19, EDNRA, MIF, HFE, ICAM1, CYBB, ARG1, PON1, P2RX3, CMA1, MIRLET7B, HIF1A, APOA1, MMP14, F7, MAPK1, CST3, P2RY11, MTNR1A, PPP1R1A, NR3C2, ATP12A, GJA4, PON2, MIR150,
EDN1, HGF, PLAU, KLF4, CXCL8, FETUB, GDF15, LRRK2, CCR2, PGR-AS1, CD40LG, KCNA5, GSTCD, EFNA1, KCNQ1OT1, HPGDS, SERPINE1, NES, SOX2, MIR27A, APOC3, RB1, F2R, IL33, MIR328,
CCR5, PLG, HMGCR, HLA-DRB1, RNF207, FABP3, EPHB2, P2RX6, MMRN1, CHRNA5, MYDGF, NOS3, F3, EPO, AGTR1, IL1A, P2RX2, SLC6A4, GSTT1, MMP10, PPARGC1A, SCN5A, HLA-DOA, HMOX1, MB,
ADRA2B, MSC, PTK2, PIK3CG, IL1B, IL18, IL10, MIR122, OLR1, ITGB3, PRH2, CHRM2, VWF, SELP, LDLR, PIK3CD, EHMT1, CYP2B6, C4B, CCR7, NLRP3, TNF, GCG, AQP4, NCF1,
IL18BP, PLA2G6, ABCC9, ACE, ABCC6, P2RY12, ITGA2, MIR186, LTA, TNFRSF11B, MYD88, APOE, ZGLP1, SLC33A1, IL17A, CD59, ACACA, HPSE, PLA2G2A, VEGFA, MIR208A, PIK3CA, P2RX7, CCL21, KCNH2,
HOOK2, VLDLR, REN, POSTN, ITGB2, KLK1, DMD, PIK3C2A, MMP1, HBA1, IRS1, CELF1, TLR4, MIR499A, BMS1, PLAT, APOB, LPA, CYP2D6, KCNA3, TM7SF2, LCN2, TFPI, REM1, ABCB1,
BCL2, SIRT2, P2RX5, F2, P2RY2, HSPA4, BSG, PRAP1, CXCR4, GP6, MIRLET7I, CAD, BMI1, MIR126, HMGB1, BRINP3, IFNG, PPARG, HP, THBD, CCND1
